Organism: Homo sapiens
Source: KEA3, The Kinase Library library
Content: substrates predicted from peptide-array kinase motifs

Predicted substrates (798):
KIAA1143, UFL1, MAP3K7, APPL1, TAOK1, CSPG4, RAB23, CTNNA1, PLEKHA6, RANGAP1, PTPN21, MISP3, SATB1, FGG, SHB, KHDRBS1, VDAC2, PAK6, AMPD2, TAOK2, CD99L2, NOP2, SMPD3, FXYD1, PPP1R18,
CA3, BANK1, STK26, DNAJC9, MEF2D, HUWE1, PWP2, DOCK7, ZNF687, PKP2, PINK1, CLK3, IL1RAP, HSP90AA1, KCNJ8, TCP11L1, ATG2B, TUBB2A, DRD3, FOXK1, MICAL1, TUBB4B, HNRNPA1, ITGB4, MBNL2,
NAV3, PLXNA3, WDR37, NPM1, ABCA1, PSEN1, BIVM-ERCC5, COIL, PNP, NEMF, BIN1, EVI5, RAB11FIP1, RAPH1, PLEKHA7, NONO, NCKAP5L, GCN1, SLC44A2, ASXL2, PGAM2, INSL4, DHX15, AKAP5, SNRK,
STYX, MCTP2, NR4A3, RAP2C, ACTN4, MSN, FANCM, ERICH5, PLEKHG3, CDC25B, ARHGAP23, FARP2, ARHGAP11A, PRKAR1B, MSH6, RDX, TNKS, MAP2K5, C2CD2L, LSM14A, FTSJ1, BCLAF1, GNB5, ADGRA2, TUBB8,
EIF1AY, TAF2, BAD, LATS2, RALY, MORC3, HSPB8, RHBDF2, DGKG, NKTR, EVI2A, DVL3, FRMD4B, CCDC85C, KDM2B, EHD4, ZC3HC1, KRAS, RAP2A, KIAA1671, TRAT1, RBMXL1, MET, TUBB6, AGMO,
ANKRD31, EDC4, RET, ELFN1, RIPOR1, CSNK2A2, CTNNB1, SFPQ, DENND1A, GSDME, SYNPO2, ANK2, CHAMP1, CCDC8, TJP1, WASF1, PPM1H, LIMA1, PELI1, TMEM245, PLD1, HNRNPA2B1, DENND1B, MCTS1, IRF5,
RGPD1, OSBPL9, MTCL2, CAPN1, VASP, PPIP5K2, LATS1, WASHC2A, PAK2, DYNC1H1, BRWD1, RASSF8, ALYREF, ASPSCR1, GPATCH11, STON1, PSAT1, RGPD5, REEP2, GANAB, PIK3CG, UVRAG, SLC49A4, AMER1, PLEK,
PDXDC1, BCL9L, AMFR, SYNE2, PLXNA4, BICD1, ARHGDIA, GRB2, MTCL1, IRS2, MTF1, XPR1, PABPC1L2B, SPTAN1, AGFG1, OBI1, APP, TUBB2B, SRCAP, PRKCZ, AKAP1, DNAJC6, MOB1B, TRMT11, EBNA1BP2,
EIF3A, IGSF9, TUBB4A, CDV3, CYP2E1, CDR2L, PLEKHA5, CAMSAP3, RAP1A, CARMIL1, PHIP, DSP, NHSL1, PI4KA, TC2N, RPL4, VIM, PUM1, RPL29, FBXW7, SYNRG, KLF10, PTGER4, BLTP1, AHNAK,
E2F6, ATG4B, ZNF638, UNK, RBM14, NRF1, RASAL3, PRDX1, LBR, KAT7, FOXO1, ACTN1, STK38, PDCD10, MTSS1, CD226, ABCC4, ERCC5, CEP95, TNIK, ARFGEF3, RAB40C, MYLK, MAP7, PRR15,
RPS3, WIPF2, EHD2, TMEM169, INTS3, ZC3H13, NFIX, ARAP3, DENND4A, YES1, MARCHF7, NEK11, PLG, THSD1, NES, PRKCD, TERF2IP, SCAF11, TLN1, FBXO28, ZDHHC5, DDX17, CCDC124, RANBP2, FIP1L1,
AGTR1, LOC102724159, TLN2, BDP1, SASH1, ATP2B4, CCM2, DKC1, SYK, SLU7, ADGRL1, MYO1C, RICTOR, CTDSPL, RIF1, PAK4, RGPD8, FHOD1, FYB1, TCEA1, PKP3, MAP1S, KIF14, DLG4, NUP98,
EIF4H, CNTROB, NIFK, STRA6, RIN2, MUC1, EPS8, DAPP1, NEK6, MAP3K21, STON1-GTF2A1L, DIDO1, RACK1, CASS4, ZNF592, JUNB, PODXL2, TRIO, SMTN, RAP1B, AFAP1, SOCS6, LRRFIP2, AKAP6, STAT2,
PREX1, XRCC1, TGM1, MICAL2, CDC42EP1, RAI14, P4HB, MOB1A, RRP1B, PACSIN3, WDR44, ZIC2, RPL7, KALRN, MYO18A, PRC1, SH2D4A, BAIAP2L1, SH3TC2, ATP2B1, SLC12A8, TYR, CTNNAL1, LY75, DNMBP,
NAA30, ATP8B1, FAM161A, GABBR1, SLC51B, PPP1R12A, AIP, UBR7, IP6K1, PYM1, DOK3, EIF5B, STAB2, YBX3, GLUL, RPS11, SORBS3, ILF3, ANXA5, USP54, NR4A1, PABPC1, KCNA5, JMJD1C, CDK12,
LSR, PTPRA, SYTL2, GOPC, BRD4, ADRA1A, ENSA, COPA, RAI1, SYMPK, ZMYM3, CMKLR1, MCM3AP, CEP135, PIM1, ATP5PB, MTMR10, MAP3K20, DTNA, HDGFL2, ADCY2, TNFRSF4, SLC45A4, SIAH1, EPB41L2,
SHANK3, SIPA1, SHCBP1, GAB2, COBLL1, EPS8L1, NARS1, ANKRD50, METAP2, DEF6, DLG5, RBMX, SRSF2, FAM89B, MYH2, SAMSN1, NRAP, NHSL3, SAC3D1, PDLIM2, PIP4K2A, EIF4B, NAT10, IRF3, TNS3,
DIP2B, FRAS1, RGPD2, PRUNE2, RGPD4, ARHGAP39, TAF6L, APLP2, VCP, BEGAIN, USP43, DOCK10, TMC7, RAB4B, LMCD1, NOS3, DENND4B, DEPDC5, POLR2E, TNS1, POF1B, ABR, SRC, TANC1, ZAP70,
EZR, PABPC3, EHD1, ADCY5, PKMYT1, ADSL, RAD54B, ALDH18A1, VIRMA, ADRM1, ARHGAP18, STIM2, PPFIBP2, FERMT3, PGAM1, ZFYVE26, ALX1, SPEN, ATP8B2, UGT1A3, MYO5B, SV2B, RSRC1, CEP170, NRAS,
FLNA, PABPC4, PPFIA1, FER, PEAR1, ILK, GPAM, NLGN4X, SH3RF2, SNRPC, STK3, ADRA1D, REEP3, PITPNA, GSDMC, ABCC5, DOCK9, ATRX, ARPC4-TTLL3, STARD3NL, GSK3B, RELB, SSH1, STX6, QKI,
FOXO3, STX4, SPN, RAP2B, IQSEC1, NFKB2, AURKB, ZCCHC24, MFAP3L, MYH13, UTP15, SF3B1, TICRR, LARP1, CGN, ANKRD12, CDC7, OBSCN, TRIOBP, GJA1, CSNK1D, GIPC1, NECTIN4, BUB1B, LSM6,
RGPD3, AMOTL1, NEB, ITPR3, ARHGEF2, SH2B3, SLC20A2, TPRN, PRRC2C, CHCHD3, MYO10, SYBU, PLXNA2, MAP4K3, CENPQ, ROCK2, OGFR, DNAJC1, RASGRP2, SYNM, LRP2, PPP6R3, ADAR, SRGAP2, ANO6,
FASN, MPHOSPH8, AFDN, FCHO2, HNRNPL, CAST, SELPLG, SSX2IP, CWF19L2, MAP4K2, ACTN2, WDR11, CTTN, CD36, SEPTIN8, AMOT, NUMBL, MYBPC1, SSH2, ASIC2, FCER1G, WWC1, ACAP1, ARHGAP17, XRN1,
KIF2C, SERPINB1, IQGAP1, INCENP, DAPK3, AFTPH, ACACB, PUM2, LASP1, IRF4, BORA, VHL, PRMT5, SPEG, CCSER1, ILRUN, TACC2, FCGR2A, HMGCS1, WIPF1, CROCC, VCL, SCAF1, JAM3, SH2D3A,
CALCOCO2, RACGAP1, DST, PRP4K, SP100, CTNND1, TUBB, FMNL2, KCNQ1, ENAH, ARPC4, ASIC1, ANKS1A, FSCN1, CCN1, WASHC2C, TP53BP1, AFAP1L1, GIT1, HNRNPA1L2, GFI1, FAM169A, NANOG, CYTH2, FITM2,
ZIC5, TSN, MSX2, TTF1, AKAP12, RPP38, OGG1, LRBA, TRPM7, LRCH1, DLGAP1, PMS2, STRN3, BLM, TTC7A, HRAS, COL17A1, ETS2, DDX1, GDI2, PDCD6, EPS8L2, USP31, HSPB1, PKP1,
SEC16A, FAM53B, CDK11A, ADCY9, ZRSR2, GPR37, TTN, LZTS2, SH2D4B, XRCC4, PLEKHG1, PROSER2, TMC6, TRPC6, HSP90AB1, TUBB3, PLK4, ANXA1, SLC25A3, CDK5RAP2, BABAM1, ARFGEF2, FNBP1, NR4A2, RFX7,
LAMTOR1, UFD1, CEP68, RCOR1, DENND3, TRIP12, PTPN14, LAD1, MYH1, RASA1, BAP1, ACTN3, PRICKLE1, FOXK2, RPS9, SRSF11, PALM2AKAP2, FHDC1, FANCD2, USP15, CERT1, RLF, PLEKHF2, SLC2A13, KMT2A,
PTPN13, SPAG9, TRPV6, MYO9B, BRCA2, PTPN6, PPP2R1A, GARRE1, KIF21A, BLVRA, LRCH2, BNIP3, INF2, NSD1, MLPH, FRYL, CDCA8, MKNK2, CD2AP, CDK11B, TMOD1, ANK3, PELI2, PARD6B, CCT3,
PCDH7, HYCC1, SLC5A3, NR3C1, SCN1A, RASIP1, SMARCD3, ATP2B2, KCNMB4, MYCT1, RELA, ERBIN, PFKFB2, CDCA3, ZIC1, BPTF, SRSF8, SCAMP4, LPP, NPR3, VDAC3, VDAC1, SHOC2, ATF2, CLMP,
TJP2, IGHMBP2, RASGEF1A, DLG1, HNRNPA3, PPP1R13L, PHTF2, ATAD2B, NOL10, PRAM1, MKLN1, PATJ, MBNL1, TRAPPC10, CLIP1, KTN1, DUS2, NF2, PHLDB2, NOTCH2, MYCBP2, GIT2, MOB3A, TRIM25, ABTB2,
PLXNA1, SBNO1, TRAF3, AHNAK2, TNRC6C, REPS1, DIAPH3, HECTD1, RHBDD1, PABPC1L2A, JUP, LMNA, HNRNPM, RGPD6, RNF214, PARD3, KIAA0930, NAV2, MED14, SOWAHD, INTS12, DENND2B, EIF1AX

Kinase: YSK4 (mitogen-activated protein kinase kinase kinase 19)
